Organism: Danio rerio
Source: Gene Ontology annotations
Aspect: molecular function
Evidence codes: IEA electronic annotation

Genes annotated directly (1):
- acadsb: enables, IEA

GO term: short-chain fatty acyl-CoA dehydrogenase activity
Catalysis of the reaction: a short-chain 2,3-saturated fatty acyl-CoA + H+ + oxidized [electron-transfer flavoprotein] = a short-chain (2E)-enoyl-CoA + reduced [electron-transfer flavoprotein]. A short-chain fatty acid has an aliphatic tail containing fewer than 6 carbons.
Identifier: GO:0016937
Synonyms: short-chain acyl CoA dehydrogenase; short-chain-acyl-CoA dehydrogenase activity
Parent terms: is a acyl-CoA dehydrogenase activity
Child terms with annotated genes: short-chain 2-methyl fatty acyl-CoA dehydrogenase activity (1)
